Organism: Homo sapiens
Source: ChEA3 tissue library, lymphatic
Content: genes co-expressed with the factor in samples of this tissue

Co-expressed genes (300):
TYW5 DDHD1 ATF7IP CENPC LINC02898 DOCK10 HTN3 ANKRD44 GVINP1 DOCK8 ZNF507 XRN1 NCOA2 SCAF11 LNPEP DOCK2 SON VPS13B RP11-34E5.4 SAMD9L WDFY2 LDHAL6CP PHIP SPG11 KDM4C
NCOA3 CELF2 ZNF233 CCDC141 S100PBP RESF1 CPSF6 PHC3 ZFC3H1 FNDC9 SHPRH POU5F2 ZNF493 KMT2C CEP97 XAF1 PDS5B RAD51B SMG1 BCOR ZNF776 SP100 ZNF619 INPP5D ASH1L
EXOG PNISR CYSLTR1 MBD5 TCEANC2 MON2 HECTD4 ATF7IP2 PARP14 ABHD18 PROX2 ZNF100 RP11-950K24.2 ARID1A PPP5D1P ANKRD12 ZSCAN25 CFLAR WDR33 USP15 CLEC16A NSUN4 TLR1 RP11-380G5.3 GIT2
ZNF585A RHD LPIN1 CASP2 ZNF800 AC141586.5 C4orf36 TEX35 PTK2B MIS18BP1 ARL17A ATM KCNRG RPAP2 EPG5 ZKSCAN8 RCSD1 PPHLN1 NHLRC2 DDX17 ATP9B TUT4 NPIPB9 ODCP PDE12
TOGARAM2 TRAF3 USF3 ZKSCAN3 VTI1A FABP2 HCFC1 AC008565.1 KDM5A RP11-16E23.4 TTC7A ZSCAN12 ZNF506 TDP1 DMTF1 KHDC1 ZNF655 MBNL1 DENND3 SLC38A1 ZNF527 GS1-124K5.2 L2HGDH STK17B RFT1
ZNF594 PPIP5K2 IREB2 ZFYVE26 TRIM22 AC069063.2 POLH TAS2R18P ZNF551 ZNF7 ORC4 GADL1 MAML1 CEP135 MR1 RNF213 ZNF66 BLOC1S6 IL16 RICTOR KLHL28 ARMC8 TRANK1 TRIM38 RP11-144H23.2
AC008072.1 CYB5R4 NCOR1 WDPCP OGT RP1-168P16.3 EMSY DCLRE1C NHLRC3 RP1-261D10.1 AKAP11 CYB5R5 CYBC1 SAMD9 BTAF1 HINFP BTBD18 AC013264.1 ESCO1 KANSL1 SP4 ZNF687 ZNF708 CNTRL CRACR2A
USP34 DDX6 RP11-10L12.2 NAA16 TTC14 AC092881.1 DPF2 RBL1 RCOR3 ZNF33A PSD4 ACTR3C PDE7A SENP1 ZNF660 DOP1A SYNRG RP11-157K17.5 LAPTM5 PATE4 CRYBB2P1 BPTF MIPOL1 ALG11 NOS1
TRDMT1 RABL2B RP11-43D4.2 TMEM78 USP37 ZNF654 ZNF782 VPS13C TMEM154 UBE3B CARF CD53 PDE6A TTC34 CEP85L HUWE1 GPR174 CREB3L2 PIK3CG N4BP2L2 SPDYE10 STAG3L2 MDM4 CTC-281F24.3 SMG1P3
LIG3 UBAP1L RHBDD1 RP11-12J10.3 C11orf65 BCAS3 STRADA ZNF37BP PCDHA4 PRDM7 NSD1 TMEM131L TRA2B TECRL RP11-288K12.1 KAT7 RP11-177N22.2 RPS6KA5 RNF4 AC002400.1 PARP15 PPP4R1L MED28 INPP5B NEMP1
PTPRC CDH8 ATR SP110 SETX ZNF234 TTC31 RABGAP1L GSG1 PLEKHM1P1 ZNF226 MEIOC LCP1 MMS22L ARID1B PAG1 PPP1R26P1 ZMYM5 ZCCHC4 MAP3K7 F2RL2 MTRFR PPM1K BNIP3P25 LDHAL6A
MYCBP2 ADAR ZNF318 RP11-454F8.2 TPMTP2 NUP153 PPIAL4G RNPC3 SRSF10 RSBN1 MTND6P5 TTF2 NEMP2 SPDYE9 ARID4B TRIM59 PDK1 SETDB2 MKLN1 RP11-420K14.6 TMEM182 SRP72P2 BTBD6P1 CENPP ZNF142

Transcription factor: ZNF207 (zinc finger protein 207)
